Organism: Candidozyma auris
Source: Gene Ontology annotations
Aspect: cellular component
Evidence codes: IEA electronic annotation

Genes annotated directly (1):
- B9J08_000384: located in, IEA

Further genes annotated to more specific terms (2):
B9J08_000510, B9J08_000614

GO term: fungal-type cell wall
A rigid yet dynamic structure surrounding the plasma membrane that affords protection from stresses and contributes to cell morphogenesis, consisting of extensively cross-linked glycoproteins and carbohydrates. The glycoproteins may be modified with N- or O-linked carbohydrates, or glycosylphosphatidylinositol (GPI) anchors; the polysaccharides are primarily branched glucans, including beta-linked and alpha-linked glucans, and may also include chitin and other carbohydrate polymers, but not cellulose or pectin. Enzymes involved in cell wall biosynthesis are also found in the cell wall. Note that some forms of fungi develop a capsule outside of the cell wall under certain circumstances; this is considered a separate structure.
Identifier: GO:0009277
Parent terms: is a cell wall
Child terms with annotated genes: ascospore wall (2)
